# endoribonuclease activity, producing 3'-phosphomonoesters (GO:0016892)

Organism: Caenorhabditis elegans
Source: WormEnrichr library Coexpression Predicted GO Molecular Function 2018
Set type: genes predicted for the term from their co-expression with genes already linked to it

Genes (51):
- mxl-1 (Max-like protein 1)
- pbrm-1 (Bromo domain-containing protein;HMG box domain-containing protein)
- hlh-2 (Helix-loop-helix protein hlh-2)
- spt-4 (Transcription elongation factor SPT4)
- swan-1 (WD_REPEATS_REGION domain-containing protein)
- M106.7 (DNA-directed RNA polymerase III subunit RPC9)
- rpb-6 (putative DNA-directed RNA polymerases I, II, and III subunit RPABC2)
- mec-8 (RRM domain-containing protein)
- cdl-1 (Histone RNA hairpin-binding protein)
- pcn-1 (Proliferating cell nuclear antigen)
- cam-1 (Tyrosine-protein kinase receptor cam-1)
- sex-1 (Steroid hormone receptor family member cnr14)
- sms-2 (Phosphatidylcholine:ceramide cholinephosphotransferase 2)
- ubc-16 (Ubiquitin-conjugating enzyme E2 W)
- cyb-1 (G2/mitotic-specific cyclin-B1)
- mbk-2 (Dual specificity tyrosine-phosphorylation-regulated kinase mbk-2)
- apc-11 (Anaphase-promoting complex subunit 11)
- fox-1 (Sex determination protein fox-1)
- nono-1 (NOPS domain-containing protein;RRM domain-containing protein)
- dpff-1 (Zinc finger protein dpff-1)
- snrp-3 (U1 small nuclear ribonucleoprotein C)
- inx-3 (Innexin-3)
- ubh-2 (Ubiquitin carboxyl-terminal hydrolase)
- mdt-20 (Mediator of RNA polymerase II transcription subunit 20)
- mcm-10 (Protein MCM10 homolog)
- rsp-2 (putative splicing factor, arginine/serine-rich 2)
- pig-1 (Maternal embryonic leucine zipper kinase)
- dscc-1 (Sister chromatid cohesion protein DCC1)
- tba-1 (Tubulin alpha chain)
- ran-1 (GTP-binding nuclear protein ran-1)
- htz-1 (Histone H2A.V)
- asd-1 (RRM domain-containing protein)
- dhhc-1 (Palmitoyltransferase)
- sut-6 (FHA domain-containing protein)
- taf-12 (Transcription initiation factor TFIID subunit 12)
- rsp-6 (putative splicing factor, arginine/serine-rich 6)
- hrpa-1 (Heterogeneous nuclear ribonucleoprotein A1)
- hst-6 (Heparan-sulfate 6-O-sulfotransferase)
- cya-1 (G2/mitotic-specific cyclin-A1)
- his-72 (Histone H3.3 type 2)
- rfc-3 (Replication factor C subunit 3)
- cdc-25.2 (M-phase inducer phosphatase;M-phase inducer phosphatase cdc-25.2)
- ham-3 (SWI/SNF chromatin-remodeling accessory subunit 1)
- jmjd-2 (Lysine-specific demethylase 4)
- let-49 (Mediator of RNA polymerase II transcription subunit 7)
- zen-4 (Kinesin-like protein)
- ani-1 (Anillin-like protein 1)
- eya-1 (Protein phosphatase eya-1)
- taf-4 (Transcription initiation factor TFIID subunit 4)
- cyn-10 (Peptidyl-prolyl cis-trans isomerase 10)
- Y105C5A.1 (ELM2 domain-containing protein)
